Gene list: TG(18:0/18:3(6Z,9Z,12Z)/20:3n6)
Species: Homo sapiens
Database: Harmonizome dataset HMDB Metabolites of Enzymes
Link: http://www.hmdb.ca/metabolites/HMDB45115
Set type: metabolite
Association: protein-metabolite associations by manual literature curation
Measurement: association by literature curation

Genes (34):
- APOA1 (apolipoprotein A1)
- APOA4 (apolipoprotein A4)
- APOA5 (apolipoprotein A5)
- APOB (apolipoprotein B)
- APOC3 (apolipoprotein C3)
- APOE (apolipoprotein E)
- CD36 (CD36 molecule (CD36 blood group))
- CEL (carboxyl ester lipase)
- CES1 (carboxylesterase 1)
- CETP (cholesteryl ester transfer protein)
- CPT1A (carnitine palmitoyltransferase 1A)
- CPT1B (carnitine palmitoyltransferase 1B)
- CPT2 (carnitine palmitoyltransferase 2)
- DGAT1 (diacylglycerol O-acyltransferase 1)
- DGAT2 (diacylglycerol O-acyltransferase 2)
- LIPA (lipase A, lysosomal acid type)
- LIPC (lipase C, hepatic type)
- LIPE (lipase E, hormone sensitive type)
- LIPF (lipase F, gastric type)
- LIPG (lipase G, endothelial type)
- LPL (lipoprotein lipase)
- MGLL (monoglyceride lipase)
- MOGAT1 (monoacylglycerol O-acyltransferase 1)
- MOGAT2 (monoacylglycerol O-acyltransferase 2)
- MOGAT3 (monoacylglycerol O-acyltransferase 3)
- MTTP (microsomal triglyceride transfer protein)
- P4HB (prolyl 4-hydroxylase subunit beta)
- PLB1 (phospholipase B1)
- PNLIP (pancreatic lipase)
- PNLIPRP1 (pancreatic lipase related protein 1)
- PNLIPRP2 (pancreatic lipase related protein 2 (gene/pseudogene))
- PNPLA3 (patatin like domain 3, 1-acylglycerol-3-phosphate O-acyltransferase)
- PNPLA4 (patatin like domain 4, phospholipase and triacylglycerol lipase)
- SLC27A1 (solute carrier family 27 member 1)
